# AHDC1 (AT-hook DNA binding motif containing 1)

Organism: Homo sapiens
Source: ChEA3 tissue library, all tissues
Content: genes co-expressed with the factor in samples of this tissue

Co-expressed genes (300):
AC073055.2, CHST5, GPR85, SDC3, ZNF414, KLLN, RP11-113I24.1, CIC, PDGFA, ATN1, MAFF, RP11-38O23.4, IRF2BPL, PKD1, PRR12, NFIC, RAB12, NEUROD2, LTBP3, NCOR2, ARHGEF17, CAMK2B, KCNJ2, PLEKHA3, ACAP3,
SPEG, ADGRL1, RP11-958N24.1, RP11-43P5.1, Z97634.3, TNRC18, DCUN1D3, RPSAP48, PRRG3, RNF150, MEGF8, NOTCH3, CACNA1A, RPS6KA6, PKD1P1, MAVS, KCNJ3, ANKRD11, SENP2, DAB2IP, MTHFD2P1, RP11-93O17.2, SCAF1, MAPKBP1, EMX2,
TNK2, ZC3H7B, MTCL2, CTIF, SYNGAP1, FOXP4, SHOX, STAC2, CACNG2, MYO18A, CEP170B, RP11-354K4.1, NLGN2, MLLT1, AC255361.1, ZBTB4, PLXNB1, SIX5, SKI, CX3CL1, NFIX, ZNF358, DVL1, ZMIZ2, MTSS2,
PACS2, MAP3K6, EPN1, AC067940.1, GPC1, RAI1, SLITRK5, HMGN1P14, PIP5K1C, MYO10, RNPEPL1, ATAD3C, FGF23, ZNF302, PLEKHG5, SGSM2, RPGRIP1, ZNF688, MAP7D1, NISCH, PLXNA3, ARHGAP33, SCRIB, UBTFL9, MPRIP,
SRCIN1, PRR36, TLE2, PRRC2B, DPP6, TLE5, OBSL1, PHLDB1, MARK4, ZNF865, CNNM2, MAPK8IP3, TOM1L2, CNOT12, WNT3, EFS, BFSP1, LMTK3, PITX1, DCHS1, TNXB, MIDN, AGRN, RP11-1212A22.1, FGF8,
LMOD3, FBRSL1, MGRN1, UBA52P6, SIN3B, MLXIP, ARID3A, TNS2, DUSP8, INTS1, ZSWIM8, DPP9, SEMA3F, MIB2, CSNK1E, WNK2, BTBD2, TTC7B, SYNPO, KMT2B, BCAR1, MYOG, SEMA6C, OBSCN, TSC2,
FGF18, NRXN2, HTATSF1P1, ARVCF, PALM, PKD1P6, ZBTB7A, SBF1, MICAL3, CAV3, PPARA, EPHB3, PARP15, KIR2DL1, PLXNA1, LZTS2, PNPLA7, THRA, AGAP1, GMFB, PRKACA, FARP1, LENG8, MTCO1P40, SRRM2,
SAMD4B, RASA4, LRRC69, HSPB2-C11orf52, CACNG7, FAM171A2, SLC22A17, TRIM8, SEZ6L2, RGMA, USP27X, DAW1, TRIM72, DMWD, PTPN23, SLC25A48, DTX3, MAST2, MAP4, WIZ, RP11-588L15.1, SH3GLB2, BCL9L, DDR1, PPP1R13L,
ARHGAP39, ZDHHC8, B4GALNT4, BTN3A2, SMTN, CACNB1, KDM4B, SH2B1, ZNF853, GDI1, SLITRK4, SSBP3, JPH2, DOCK6, SLC60A2P1, ARHGAP23, SRCAP, GABBR2, GLIS2, RERE, MMACHC, CNKSR2, SH3PXD2A, DNAJB2, COL16A1,
RP5-1187M17.10, LLGL1, TEF, ATP2A2, PTPRS, NCKAP5L, SHANK3, BIN1, TPM2, MXD4, LAMA5, MAPT, FBXO44, GBP1P1, RAB29, LAMB2, RALGDS, PRRT2, TNPO2, PTMS, GNAO1, ALG14, RPL23AP48, BMPR1B, SULT1A1,
BRAT1, TNNT3, SNRNP70, NUMA1, TACC2, TNFSF13B, ULK1, CASKIN2, ZNF219, AC013404.1, NEGR1, HECTD4, AGAP3, SHC2, LRRC37A, NPIPA1, LTBP4, C12orf57, RP11-7F17.1, PLXNB2, ERF, PLXNB3, HIVEP3, TSPAN9, SIPA1L3,
PTPRF, ARID1A, NEDD4L, MAPK8IP1, CADM4, STAG2, PCDHB1, AC138969.4, EPB41L1, OSBPL6, ANO8, BOC, DLG4, MCF2L, CELSR2, IP6K3, ADAMTS10, CACNB3, PROB1, NFATC4, TMEM132A, GPSM1, NYAP1, DYNLL2, DNM1
